Organism: Mus musculus
Source: MSigDB 2026.2.Mm, Mammalian Phenotype Ontology

Members (6):
Ddit4, Fos, Plat, Rb1, Tgfbi, Zfp110

Gene set: MP_DECREASED_RETINA_APOPTOSIS
decrease in the number of cells in the retina undergoing programmed cell death
Exact source: MP:0030006
